# rps2

Organism: Homo sapiens
Source: Harmonizome dataset GeneRIF Biological Term Annotations
Set type: biological term
Association: gene-biological term associations from literature-supported statements describing functions of genes
Measurement: association by literature curation

ribosomal protein S2. Ribosomes, the organelles that catalyze protein synthesis, consist of a small 40S subunit and a large 60S subunit. Together these subunits are composed of 4 RNA species and approximately 80 structurally distinct proteins. This gene encodes a ribosomal protein that is a component of the 40S subunit. The protein belongs to the S5P family of ribosomal proteins. It is located in the cytoplasm. This gene shares sequence similarity with mouse LLRep3. It is co-transcribed with the small nucleolar RNA gene U64, which is located in its third intron. As is typical for genes encoding ribosomal proteins, there are multiple processed pseudogenes of this gene dispersed through the genome. [provided by RefSeq, Jul 2008] (NCBI Entrez Gene Database, 6187)

Genes (2):
RPS2, PADI4
